# COLO-829

Organism: Homo sapiens
Source: Harmonizome dataset Sanger Dependency Map Cancer Cell Line Proteomics
Set type: cell line
Association: gene-cell line associations by differential expression of genes across cell lines
Measurement: protein expression by mass spectrometry

cell line derived from Melanoma Tumour (Cell Model Passports, SIDM00909)

Higher abundance (99):
- ACP5 (acid phosphatase 5, tartrate resistant)
- AGA (aspartylglucosaminidase)
- AGK (acylglycerol kinase)
- ALDH1A2 (aldehyde dehydrogenase 1 family member A2)
- APC2 (APC regulator of Wnt signaling pathway 2)
- ATF7IP (activating transcription factor 7 interacting protein)
- ATOX1 (antioxidant 1 copper chaperone)
- ATP6V1C1 (ATPase H+ transporting V1 subunit C1)
- CALU (calumenin)
- CAPN5 (calpain 5)
- CD63 (CD63 molecule)
- CDK2 (cyclin dependent kinase 2)
- CEP350 (centrosomal protein 350)
- CMC1 (C-X9-C motif containing 1)
- CNP (2',3'-cyclic nucleotide 3' phosphodiesterase)
- CPOX (coproporphyrinogen oxidase)
- CRELD2 (CRELD disulfide isomerase 2)
- CTSL (cathepsin L)
- CTSZ (cathepsin Z)
- CYCS (cytochrome c, somatic)
- CYP24A1 (cytochrome P450 family 24 subfamily A member 1)
- DDT (D-dopachrome tautomerase)
- DNAJB11 (DnaJ heat shock protein family (Hsp40) member B11)
- DPP7 (dipeptidyl peptidase 7)
- EEA1 (early endosome antigen 1)
- EIF4E2 (eukaryotic translation initiation factor 4E family member 2)
- ENO2 (enolase 2)
- FAM162A (family with sequence similarity 162 member A)
- FRMD4A (FERM domain containing 4A)
- GBA1 (glucosylceramidase beta 1)
- GDF15 (growth differentiation factor 15)
- GLMP (glycosylated lysosomal membrane protein)
- GNS (glucosamine (N-acetyl)-6-sulfatase)
- GPNMB (glycoprotein nmb)
- GPX1 (glutathione peroxidase 1)
- GSN (gelsolin)
- HEXB (hexosaminidase subunit beta)
- HK2 (hexokinase 2)
- IGSF8 (immunoglobulin superfamily member 8)
- LCLAT1 (lysocardiolipin acyltransferase 1)
- LGALS3 (galectin 3)
- LOC105373271 (uncharacterized LOC105373271)
- MAN2B1 (mannosidase alpha class 2B member 1)
- MOSPD2 (motile sperm domain containing 2)
- MRPL40 (mitochondrial ribosomal protein L40)
- NAGA (alpha-N-acetylgalactosaminidase)
- NAGLU (N-acetyl-alpha-glucosaminidase)
- NCOR1 (nuclear receptor corepressor 1)
- NDRG1 (N-myc downstream regulated 1)
- NDUFA8 (NADH:ubiquinone oxidoreductase subunit A8)
- NDUFB1 (NADH:ubiquinone oxidoreductase subunit B1)
- NDUFB10 (NADH:ubiquinone oxidoreductase subunit B10)
- NHSL1 (NHS like 1)
- NISCH (nischarin)
- NIT2 (nitrilase family member 2)
- NMD3 (NMD3 ribosome export adaptor)
- NPC2 (NPC intracellular cholesterol transporter 2)
- NUP50 (nucleoporin 50)
- OXSM (3-oxoacyl-ACP synthase, mitochondrial)
- PCLO (piccolo presynaptic cytomatrix protein)
- PCMT1 (protein-L-isoaspartate (D-aspartate) O-methyltransferase)
- PGK1 (phosphoglycerate kinase 1)
- PLBD2 (phospholipase B domain containing 2)
- PLIN2 (perilipin 2)
- PPAN (peter pan homolog)
- PPP6R2 (protein phosphatase 6 regulatory subunit 2)
- PRDX4 (peroxiredoxin 4)
- PRODH (proline dehydrogenase 1)
- PYGB (glycogen phosphorylase B)
- QDPR (quinoid dihydropteridine reductase)
- RAB5B (RAB5B, member RAS oncogene family)
- RAB7A (RAB7A, member RAS oncogene family)
- RAF1 (Raf-1 proto-oncogene, serine/threonine kinase)
- S100A13 (S100 calcium binding protein A13)
- SDCBP (syndecan binding protein)
- SDF2L1 (stromal cell derived factor 2 like 1)
- SERPINE2 (serpin family E member 2)
- SLC27A3 (solute carrier family 27 member 3)
- SLC5A3 (solute carrier family 5 member 3)
- SND1 (staphylococcal nuclease and tudor domain containing 1)
- SPRY4 (sprouty RTK signaling antagonist 4)
- SSBP1 (single stranded DNA binding protein 1)
- TDRKH (tudor and KH domain containing)
- THBS2 (thrombospondin 2)
- THTPA (thiamine triphosphatase)
- TIMM9 (translocase of inner mitochondrial membrane 9)
- TIMMDC1 (translocase of inner mitochondrial membrane domain containing 1)
- TIMP1 (TIMP metallopeptidase inhibitor 1)
- TOLLIP (toll interacting protein)
- TOM1 (target of myb1 membrane trafficking protein)
- TPP1 (tripeptidyl peptidase 1)
- TRABD (TraB domain containing)
- TUBB2A (tubulin beta 2A class IIa)
- TUBB4A (tubulin beta 4A class IVa)
- UBN2 (ubinuclein 2)
- UPP1 (uridine phosphorylase 1)
- VAT1 (vesicle amine transport 1)
- WDR91 (WD repeat domain 91)
- ZNF800 (zinc finger protein 800)

Lower abundance (99):
- ABAT (4-aminobutyrate aminotransferase)
- ABCC4 (ATP binding cassette subfamily C member 4 (PEL blood group))
- ACAT2 (acetyl-CoA acetyltransferase 2)
- AFG2B (AAA ATPase AFG2B)
- AIRIM (AFG2 interacting ribosome maturation factor)
- AP1S1 (adaptor related protein complex 1 subunit sigma 1)
- ARMCX1 (armadillo repeat containing X-linked 1)
- ASMTL (acetylserotonin O-methyltransferase like)
- BLOC1S6 (biogenesis of lysosomal organelles complex 1 subunit 6)
- CARD8 (caspase recruitment domain family member 8)
- CAV2 (caveolin 2)
- CEACAM6 (CEA cell adhesion molecule 6)
- CLP1 (cleavage factor polyribonucleotide kinase subunit 1)
- CNN2 (calponin 2)
- COIL (coilin)
- COPD2
- CPE (carboxypeptidase E)
- CRBN (cereblon)
- CRNKL1 (crooked neck pre-mRNA splicing factor 1)
- CRTC1 (CREB regulated transcription coactivator 1)
- CRYZ (crystallin zeta)
- CUEDC2 (CUE domain containing 2)
- DDC (dopa decarboxylase)
- DDX49 (DEAD-box helicase 49)
- DHX15 (DEAH-box helicase 15)
- DTNA (dystrobrevin alpha)
- EXOSC1 (exosome component 1)
- FERMT3 (FERM domain containing kindlin 3)
- FLVCR1 (FLVCR choline and heme transporter 1)
- GAMT (guanidinoacetate N-methyltransferase)
- GLYR1 (glyoxylate reductase 1 homolog)
- GOLPH3L (golgi phosphoprotein 3 like)
- GTF3C2 (general transcription factor IIIC subunit 2)
- GTF3C4 (general transcription factor IIIC subunit 4)
- IPO8 (importin 8)
- IQGAP3 (IQ motif containing GTPase activating protein 3)
- IQSEC1 (IQ motif and Sec7 domain ArfGEF 1)
- ITCH (itchy E3 ubiquitin protein ligase)
- KAT8 (lysine acetyltransferase 8)
- KIF22 (kinesin family member 22)
- KIFBP (kinesin family binding protein)
- KMT2A (lysine methyltransferase 2A)
- LMAN2L (lectin, mannose binding 2 like)
- LOC101927523
- LOC105369971
- LRRC20 (leucine rich repeat containing 20)
- LRRC27 (leucine rich repeat containing 27)
- LYRM7 (LYR motif containing 7)
- MAPRE2 (microtubule associated protein RP/EB family member 2)
- MARK3 (microtubule affinity regulating kinase 3)
- MASTL (microtubule associated serine/threonine kinase like)
- MFAP1 (microfibril associated protein 1)
- MIB1 (MIB E3 ubiquitin protein ligase 1)
- MORC2 (MORC family CW-type zinc finger 2)
- MPHOSPH8 (M-phase phosphoprotein 8)
- NARS2 (asparaginyl-tRNA synthetase 2, mitochondrial)
- NCOA7 (nuclear receptor coactivator 7)
- NKPD1 (NTPase KAP family P-loop domain containing 1)
- NNMT (nicotinamide N-methyltransferase)
- NOP9 (NOP9 nucleolar protein)
- NR3C1 (nuclear receptor subfamily 3 group C member 1)
- NRAS (NRAS proto-oncogene, GTPase)
- NUF2 (NUF2 component of NDC80 kinetochore complex)
- OSBPL3 (oxysterol binding protein like 3)
- PLEKHA1 (pleckstrin homology domain containing A1)
- PNP (purine nucleoside phosphorylase)
- PPP2R1B (protein phosphatase 2 scaffold subunit Abeta)
- PRC1 (protein regulator of cytokinesis 1)
- PRDM15 (PR/SET domain 15)
- PRKAR1B (protein kinase cAMP-dependent type I regulatory subunit beta)
- PTK7 (protein tyrosine kinase 7 (inactive))
- PTP4A1 (protein tyrosine phosphatase 4A1)
- QPCT (glutaminyl-peptide cyclotransferase)
- RAB4A (RAB4A, member RAS oncogene family)
- RHOXF1 (Rhox homeobox family member 1)
- ROCK1 (Rho associated coiled-coil containing protein kinase 1)
- RP9 (RP9 pre-mRNA splicing factor)
- RWDD1 (RWD domain containing 1)
- SCRN1 (secernin 1)
- SETD2 (SET domain containing 2, histone lysine methyltransferase)
- SLBP (stem-loop histone mRNA binding protein)
- SMC6 (structural maintenance of chromosomes 6)
- SMG5 (SMG5 nonsense mediated mRNA decay factor)
- SPIN1 (spindlin 1)
- SRBD1 (S1 RNA binding domain 1)
- SRC (SRC proto-oncogene, non-receptor tyrosine kinase)
- SSBP2 (single stranded DNA binding protein 2)
- TAF4 (TATA-box binding protein associated factor 4)
- TGFB1 (transforming growth factor beta 1)
- TJP2 (tight junction protein 2)
- TK2 (thymidine kinase 2)
- TMA7 (translation machinery associated 7 homolog)
- TMEM65 (transmembrane protein 65)
- TTC4 (tetratricopeptide repeat domain 4)
- UBE4B (ubiquitination factor E4B)
- USF2 (upstream transcription factor 2, c-fos interacting)
- VAMP2 (vesicle associated membrane protein 2)
- WRAP53 (WD repeat containing antisense to TP53)
- ZGPAT (zinc finger CCCH-type and G-patch domain containing)

Link: https://cellmodelpassports.sanger.ac.uk/passports/SIDM00909
